GOBP_REGULATION_OF_ENDODERMAL_CELL_DIFFERENTIATION
Mus musculus, MSigDB 2026.2.Mm, GO biological process

regulation of endodermal cell differentiation

Exact source: GO:1903224

Members (6):
- Col5a1 (collagen, type V, alpha 1)
- Col5a2 (collagen, type V, alpha 2)
- Dkk1 (dickkopf WNT signaling pathway inhibitor 1)
- Macroh2a1 (macroH2A.1 histone)
- Mesp1 (mesoderm posterior 1)
- Nanog (Nanog homeobox)
